microRNA set: PRC1
Species: Homo sapiens
Database: miEAA, NPInter precursor

microRNAs (2):
hsa-mir-99b, hsa-mir-1260b
